Organism: Nakaseomyces glabratus CBS 138
Source: Gene Ontology annotations
Aspect: cellular component
Evidence codes: IEA electronic annotation

Genes annotated directly: located in, IEA (4):
CAGL0J05632g, CAGL0M11396g, FKS1, GAS2

GO term: new growing cell tip
A cell tip that was newly formed at the last cell division, and that has started to grow after the cell has activated bipolar cell growth (i.e. in which new end take-off, NETO, has taken place). New end take-off is when monopolar cells initiate bipolar growth.
Identifier: GO:0035841
Synonyms: new cell tip after activation of bipolar cell growth; post-NETO new cell end; post-NETO new cell tip; post-new end take-off new cell tip
Parent terms: is a growing cell tip
